Organism: Arabidopsis thaliana
Source: Plant Cistrome DAP-seq (O'Malley et al. 2016) (part 2 of 2)
Assay: DAP-seq on PCR-amplified, unmethylated leaf genomic DNA
Peaks: 19981
Target rule: peak summit from 1,000 bp upstream to 200 bp downstream of the gene start

Genes with a peak near their start, continued:
AT4G14420, AT4G14520, AT4G14695, AT4G14805, AT4G14819, AT4G14820, AT4G14900, AT4G15056, AT4G15061, AT4G15070, AT4G15075, AT4G15160, AT4G15270, AT4G15430, AT4G15470, AT4G15660, AT4G15670, AT4G15680, AT4G15700, AT4G15740, AT4G15955, AT4G15970, AT4G16060, AT4G16105, AT4G16230,
AT4G16270, AT4G16410, AT4G16430, AT4G16560, AT4G16580, AT4G16670, AT4G16748, AT4G16900, AT4G16915, AT4G17020, AT4G17080, AT4G17200, AT4G17210, AT4G17240, AT4G17245, AT4G17280, AT4G17350, AT4G17360, AT4G17370, AT4G17410, AT4G17453, AT4G17580, AT4G17585, AT4G17616, AT4G17680,
AT4G17690, AT4G17740, AT4G17760, AT4G17765, AT4G17940, AT4G17990, AT4G18080, AT4G18220, AT4G18250, AT4G18282, AT4G18340, AT4G18450, AT4G18650, AT4G18692, AT4G18820, AT4G18840, AT4G18975, AT4G19006, AT4G19010, AT4G19130, AT4G19150, AT4G19220, AT4G19390, AT4G19430, AT4G19460,
AT4G19770, AT4G19860, AT4G19970, AT4G19985, AT4G20115, AT4G20190, AT4G20250, AT4G20300, AT4G20770, AT4G20810, AT4G20830, AT4G20880, AT4G20920, AT4G21140, AT4G21240, AT4G21300, AT4G21620, AT4G21903, AT4G21910, AT4G21970, AT4G22160, AT4G22190, AT4G22217, AT4G22240, AT4G22285,
AT4G22290, AT4G22305, AT4G22310, AT4G22350, AT4G22370, AT4G22390, AT4G22400, AT4G22460, AT4G22485, AT4G22505, AT4G22517, AT4G22610, AT4G22620, AT4G22630, AT4G22635, AT4G22650, AT4G22730, AT4G22753, AT4G22800, AT4G22810, AT4G22820, AT4G22830, AT4G23330, AT4G23432, AT4G23493,
AT4G23620, AT4G23680, AT4G23760, AT4G23770, AT4G23915, AT4G24140, AT4G24204, AT4G24290, AT4G24550, AT4G24810, AT4G24840, AT4G24920, AT4G25040, AT4G25160, AT4G25250, AT4G25290, AT4G25300, AT4G25400, AT4G25670, AT4G25672, AT4G25680, AT4G25740, AT4G25770, AT4G25780, AT4G25800,
AT4G25870, AT4G25920, AT4G25940, AT4G25980, AT4G26020, AT4G26095, AT4G26130, AT4G26190, AT4G26255, AT4G26340, AT4G26470, AT4G26480, AT4G26483, AT4G26550, AT4G26670, AT4G26675, AT4G26680, AT4G26795, AT4G26800, AT4G26910, AT4G26960, AT4G27190, AT4G27240, AT4G27510, AT4G27560,
AT4G27654, AT4G27680, AT4G27700, AT4G27840, AT4G27852, AT4G27875, AT4G27880, AT4G27900, AT4G27930, AT4G27980, AT4G28085, AT4G28140, AT4G28150, AT4G28160, AT4G28180, AT4G28181, AT4G28290, AT4G28300, AT4G28330, AT4G28397, AT4G28400, AT4G28480, AT4G28564, AT4G28570, AT4G28790,
AT4G28800, AT4G28815, AT4G28915, AT4G29050, AT4G29100, AT4G29103, AT4G29110, AT4G29200, AT4G29240, AT4G29260, AT4G29270, AT4G29310, AT4G29390, AT4G29400, AT4G29410, AT4G29560, AT4G29570, AT4G29580, AT4G29590, AT4G29600, AT4G29780, AT4G29850, AT4G29930, AT4G29950, AT4G30010,
AT4G30250, AT4G30260, AT4G30390, AT4G30470, AT4G30540, AT4G30570, AT4G30650, AT4G30660, AT4G30800, AT4G30820, AT4G30872, AT4G31130, AT4G31140, AT4G31250, AT4G31310, AT4G31350, AT4G31360, AT4G31470, AT4G31480, AT4G31490, AT4G31520, AT4G31680, AT4G31740, AT4G31830, AT4G31860,
AT4G31875, AT4G31880, AT4G31980, AT4G31985, AT4G32250, AT4G32272, AT4G32290, AT4G32295, AT4G32360, AT4G32380, AT4G32430, AT4G32475, AT4G32630, AT4G32700, AT4G32765, AT4G32800, AT4G32860, AT4G32970, AT4G32990, AT4G33040, AT4G33060, AT4G33145, AT4G33400, AT4G33560, AT4G33565,
AT4G33770, AT4G33810, AT4G33860, AT4G33945, AT4G34220, AT4G34380, AT4G34419, AT4G34550, AT4G34560, AT4G34588, AT4G34950, AT4G35030, AT4G35263, AT4G35270, AT4G35670, AT4G35725, AT4G35730, AT4G35750, AT4G35810, AT4G35940, AT4G35987, AT4G36090, AT4G36140, AT4G36150, AT4G36170,
AT4G36190, AT4G36270, AT4G36370, AT4G36440, AT4G36470, AT4G36530, AT4G36580, AT4G36610, AT4G36790, AT4G36840, AT4G36850, AT4G37220, AT4G37225, AT4G37230, AT4G37235, AT4G37240, AT4G37250, AT4G37295, AT4G37445, AT4G37510, AT4G37550, AT4G37700, AT4G37820, AT4G37860, AT4G37920,
AT4G38060, AT4G38090, AT4G38100, AT4G38200, AT4G38225, AT4G38280, AT4G38300, AT4G38340, AT4G38401, AT4G38405, AT4G38410, AT4G38860, AT4G39040, AT4G39140, AT4G39190, AT4G39235, AT4G39290, AT4G39300, AT4G39361, AT4G39380, AT4G39404, AT4G39560, AT4G39610, AT4G39615, AT4G39675,
AT4G39680, AT4G39690, AT4G39745, AT4G39750, AT4G39795, AT4G39870, AT4G40011, AT4G40040, AT4G40042, AT4G40050, AT5G01030, AT5G01050, AT5G01160, AT5G01200, AT5G01210, AT5G01230, AT5G01365, AT5G01420, AT5G01430, AT5G01440, AT5G01542, AT5G01570, AT5G01590, AT5G01610, AT5G01660,
AT5G01700, AT5G01720, AT5G01732, AT5G01734, AT5G01760, AT5G01860, AT5G01870, AT5G01880, AT5G01881, AT5G01890, AT5G02000, AT5G02050, AT5G02060, AT5G02210, AT5G02435, AT5G02440, AT5G02530, AT5G02550, AT5G02640, AT5G02850, AT5G02920, AT5G02940, AT5G02950, AT5G03120, AT5G03130,
AT5G03285, AT5G03310, AT5G03350, AT5G03360, AT5G03406, AT5G03668, AT5G03700, AT5G03870, AT5G03905, AT5G04160, AT5G04210, AT5G04270, AT5G04350, AT5G04440, AT5G04480, AT5G04500, AT5G04690, AT5G04730, AT5G04840, AT5G05050, AT5G05070, AT5G05113, AT5G05140, AT5G05370, AT5G05400,
AT5G05435, AT5G05720, AT5G05800, AT5G05830, AT5G05945, AT5G06050, AT5G06060, AT5G06165, AT5G06180, AT5G06190, AT5G06280, AT5G06420, AT5G06450, AT5G06480, AT5G06560, AT5G06580, AT5G06590, AT5G06660, AT5G06670, AT5G06750, AT5G06755, AT5G07020, AT5G07040, AT5G07090, AT5G07135,
AT5G07310, AT5G07380, AT5G07400, AT5G07420, AT5G07650, AT5G07940, AT5G07970, AT5G08180, AT5G08200, AT5G08240, AT5G08270, AT5G08300, AT5G08305, AT5G08390, AT5G08450, AT5G08460, AT5G08505, AT5G08510, AT5G08520, AT5G08565, AT5G08600, AT5G08695, AT5G08760, AT5G09270, AT5G09300,
AT5G09380, AT5G09390, AT5G09430, AT5G09510, AT5G09560, AT5G09630, AT5G09655, AT5G09700, AT5G09710, AT5G09711, AT5G09720, AT5G09780, AT5G09800, AT5G09876, AT5G09890, AT5G09940, AT5G10020, AT5G10070, AT5G10080, AT5G10120, AT5G10580, AT5G10620, AT5G10690, AT5G10700, AT5G10710,
AT5G10750, AT5G10830, AT5G10946, AT5G10980, AT5G11010, AT5G11027, AT5G11230, AT5G11330, AT5G11340, AT5G11410, AT5G11600, AT5G11640, AT5G11720, AT5G11810, AT5G11840, AT5G11900, AT5G11910, AT5G11990, AT5G12010, AT5G12043, AT5G12050, AT5G12460, AT5G12850, AT5G12940, AT5G13410,
AT5G13770, AT5G13890, AT5G13900, AT5G13917, AT5G13970, AT5G13980, AT5G14140, AT5G14330, AT5G14410, AT5G14550, AT5G14880, AT5G14920, AT5G15040, AT5G15050, AT5G15510, AT5G15520, AT5G15610, AT5G15690, AT5G15740, AT5G15802, AT5G15810, AT5G15980, AT5G16040, AT5G16070, AT5G16130,
AT5G16210, AT5G16230, AT5G16285, AT5G16286, AT5G16340, AT5G16360, AT5G16453, AT5G16460, AT5G16470, AT5G16486, AT5G16520, AT5G16650, AT5G16720, AT5G16810, AT5G16860, AT5G16870, AT5G16880, AT5G16920, AT5G17190, AT5G17270, AT5G17470, AT5G17560, AT5G17630, AT5G17760, AT5G17795,
AT5G17980, AT5G18220, AT5G18350, AT5G18360, AT5G18430, AT5G18460, AT5G18470, AT5G18475, AT5G18550, AT5G18600, AT5G18610, AT5G18661, AT5G18730, AT5G18740, AT5G18840, AT5G18850, AT5G18950, AT5G18980, AT5G19050, AT5G19095, AT5G19290, AT5G19340, AT5G19473, AT5G19590, AT5G19640,
AT5G19680, AT5G19710, AT5G19720, AT5G19740, AT5G19750, AT5G19760, AT5G19875, AT5G19930, AT5G19940, AT5G19950, AT5G19960, AT5G19970, AT5G20045, AT5G20190, AT5G20370, AT5G20700, AT5G20736, AT5G20740, AT5G20820, AT5G20950, AT5G21070, AT5G21222, AT5G21280, AT5G21900, AT5G21910,
AT5G21960, AT5G22090, AT5G22280, AT5G22320, AT5G22470, AT5G22490, AT5G22555, AT5G22560, AT5G22580, AT5G22620, AT5G22670, AT5G22680, AT5G22690, AT5G22720, AT5G22791, AT5G22840, AT5G23035, AT5G23200, AT5G23330, AT5G23480, AT5G23700, AT5G23970, AT5G23989, AT5G24040, AT5G24070,
AT5G24130, AT5G24190, AT5G24210, AT5G24260, AT5G24352, AT5G24390, AT5G24430, AT5G24490, AT5G24580, AT5G24593, AT5G25102, AT5G25240, AT5G25260, AT5G25360, AT5G25550, AT5G25600, AT5G25820, AT5G25850, AT5G25870, AT5G25930, AT5G26060, AT5G26070, AT5G26080, AT5G26090, AT5G26100,
AT5G26130, AT5G26150, AT5G26220, AT5G26270, AT5G26280, AT5G26600, AT5G26617, AT5G26630, AT5G26670, AT5G26690, AT5G26700, AT5G26805, AT5G26810, AT5G26960, AT5G26990, AT5G27170, AT5G27220, AT5G27310, AT5G27390, AT5G27400, AT5G27410, AT5G27730, AT5G27810, AT5G27860, AT5G27880,
AT5G27920, AT5G28090, AT5G28220, AT5G28465, AT5G28730, AT5G28780, AT5G28781, AT5G29560, AT5G29624, AT5G30520, AT5G31412, AT5G32470, AT5G33406, AT5G33439, AT5G34780, AT5G35570, AT5G35688, AT5G35926, AT5G36002, AT5G36160, AT5G36230, AT5G36290, AT5G36960, AT5G37450, AT5G37460,
AT5G37485, AT5G37490, AT5G37540, AT5G37760, AT5G37840, AT5G37870, AT5G37900, AT5G37970, AT5G38000, AT5G38010, AT5G38080, AT5G38170, AT5G38180, AT5G38212, AT5G38290, AT5G38310, AT5G38510, AT5G38520, AT5G38690, AT5G38820, AT5G38840, AT5G38910, AT5G38960, AT5G39010, AT5G39024,
AT5G39220, AT5G39230, AT5G39240, AT5G39410, AT5G39450, AT5G39470, AT5G39560, AT5G39570, AT5G39785, AT5G39870, AT5G39880, AT5G39895, AT5G39900, AT5G39910, AT5G39980, AT5G40250, AT5G40348, AT5G40490, AT5G40540, AT5G40600, AT5G40630, AT5G40800, AT5G40810, AT5G41109, AT5G41280,
AT5G41350, AT5G41605, AT5G41620, AT5G41685, AT5G41740, AT5G41760, AT5G41900, AT5G42050, AT5G42110, AT5G42120, AT5G42140, AT5G42203, AT5G42280, AT5G42500, AT5G42504, AT5G42680, AT5G42700, AT5G43040, AT5G43120, AT5G43140, AT5G43200, AT5G43210, AT5G43260, AT5G43390, AT5G43440,
AT5G43660, AT5G43720, AT5G43730, AT5G43770, AT5G43870, AT5G44090, AT5G44283, AT5G44286, AT5G44300, AT5G44310, AT5G44320, AT5G44330, AT5G44345, AT5G44565, AT5G44578, AT5G44600, AT5G44690, AT5G44770, AT5G44973, AT5G45060, AT5G45180, AT5G45410, AT5G45450, AT5G45469, AT5G45490,
AT5G45590, AT5G45880, AT5G45920, AT5G45950, AT5G45960, AT5G46070, AT5G46170, AT5G46260, AT5G46600, AT5G46720, AT5G46850, AT5G46915, AT5G46920, AT5G46930, AT5G47070, AT5G47180, AT5G47250, AT5G47350, AT5G47550, AT5G47590, AT5G47635, AT5G47660, AT5G47930, AT5G47980, AT5G48175,
AT5G48320, AT5G48430, AT5G48490, AT5G48650, AT5G48710, AT5G48770, AT5G48780, AT5G48860, AT5G48900, AT5G49000, AT5G49130, AT5G49170, AT5G49334, AT5G49390, AT5G49430, AT5G49435, AT5G49470, AT5G49555, AT5G49665, AT5G49760, AT5G49900, AT5G49920, AT5G50220, AT5G50290, AT5G50420,
AT5G50860, AT5G51110, AT5G51195, AT5G51340, AT5G51410, AT5G51540, AT5G51570, AT5G51590, AT5G51890, AT5G51950, AT5G51960, AT5G51980, AT5G52050, AT5G52070, AT5G52180, AT5G52280, AT5G52380, AT5G52390, AT5G52450, AT5G52720, AT5G52740, AT5G52850, AT5G52990, AT5G53010, AT5G53070,
AT5G53260, AT5G53410, AT5G53490, AT5G53540, AT5G53742, AT5G53750, AT5G53820, AT5G54020, AT5G54040, AT5G54062, AT5G54067, AT5G54300, AT5G54460, AT5G54480, AT5G54531, AT5G54620, AT5G54700, AT5G54750, AT5G54830, AT5G54890, AT5G55010, AT5G55055, AT5G55056, AT5G55060, AT5G55135,
AT5G55180, AT5G55330, AT5G55460, AT5G55507, AT5G55510, AT5G55550, AT5G55690, AT5G55770, AT5G55780, AT5G55855, AT5G55860, AT5G55900, AT5G56100, AT5G56160, AT5G56240, AT5G56370, AT5G56410, AT5G56420, AT5G56440, AT5G56480, AT5G56770, AT5G56880, AT5G56990, AT5G57000, AT5G57070,
AT5G57170, AT5G57340, AT5G57410, AT5G57535, AT5G57770, AT5G57815, AT5G57950, AT5G58100, AT5G58110, AT5G58410, AT5G58412, AT5G58660, AT5G58790, AT5G58930, AT5G58990, AT5G59000, AT5G59050, AT5G59210, AT5G59240, AT5G59250, AT5G59330, AT5G59385, AT5G59390, AT5G59600, AT5G59610,
AT5G59660, AT5G59732, AT5G59970, AT5G60010, AT5G60080, AT5G60130, AT5G60400, AT5G60460, AT5G60553, AT5G60820, AT5G60945, AT5G60980, AT5G61090, AT5G61140, AT5G61170, AT5G61280, AT5G61290, AT5G61300, AT5G61390, AT5G61400, AT5G61470, AT5G61560, AT5G61570, AT5G61610, AT5G61670,
AT5G61750, AT5G61890, AT5G61920, AT5G62200, AT5G62210, AT5G62280, AT5G62420, AT5G62570, AT5G62580, AT5G62730, AT5G62760, AT5G62770, AT5G62780, AT5G62865, AT5G62900, AT5G62910, AT5G63080, AT5G63085, AT5G63180, AT5G63220, AT5G63230, AT5G63270, AT5G63280, AT5G63350, AT5G63370,
AT5G63380, AT5G63410, AT5G63700, AT5G63740, AT5G63830, AT5G63905, AT5G63952, AT5G63960, AT5G64170, AT5G64180, AT5G64230, AT5G64320, AT5G64380, AT5G64430, AT5G64460, AT5G64735, AT5G65000, AT5G65005, AT5G65340, AT5G65380, AT5G65495, AT5G65590, AT5G65620, AT5G65660, AT5G65880,
AT5G65980, AT5G66005, AT5G66010, AT5G66053, AT5G66270, AT5G66650, AT5G66675, AT5G66720, AT5G66800, AT5G66816, AT5G66820, AT5G66960, AT5G67050, AT5G67220, AT5G67290, AT5G67350, AT5G67488, AT5G67630, AT7SL-1, ATA27, ATAN11, ATARCA, AtATG18a, ATB' BETA, ATBET12,
ATBFRUCT1, AtCaN2, ATCES1, ATCHR12, ATCHX7, ATCOAE, ATCSLB05, ATDOF4.2, ATE1, ATE2F2, ATERDJ3A, ATFP8, ATG10, ATGSTF13, ATH1, ATH9, AtHB23, ATHSP22.0, ATHSRP54A, ATK2, ATL1F, ATL4H, ATLIG4, ATLP-1, ATM,
ATM1, ATMPK8, AtMYB103, ATN1, ATO, ATOBGM, ATOEP16-2, ATOEP16-4, ATPMEPCRB, ATPMEPCRD, AtRZ-1c, ATS1, ATSAC1B, ATSDI1, AtSPO22, ATTRX4, ATX1, ATZW10, AUF1, AUG7, AUR3, AVP1, AXR4, B70, BAG1,
BAG2, BAG3, BAG7, BAM1, BAM2, BAN, BAS1, BAT5, BBD1, BBM, BBX13, bbx23, BBX31, BCA4, BCAT-1, BCAT3, BCCP2, BEE2, BEL1, BES1, BET9, BETAG4, BGAL17, BGAL3, BGAL7,
BGAL8, BGLU11, BGLU14, BGLU19, BGLU24, BGLU28, BGLU33, BGLU34, BGLU7, BHLH101, bHLH121, bHLH39, BIGYIN, BIK1, BIM1, BIM3, BIP1, BIP2, BLH1, BLH2, BLH5, BLH8, BOB1, BON2, BOR4,
BPC3, BPS1, BRC1, BRCC36A, BRG2, BRIZ1, BRU6, BRX, BSK2, BSL2, BSL3, BT4, BT5, BTR1L, bZIP19, BZIP24, BZIP34, bZIP44, BZS1, C2, CAD6, CAF1b, CAM8, CAMBP25, Cand3,
CARAB-AK-LYS, CARB, CaS, CASP4, CASP5, CAT2, CAT4, CAT5, CAT8, CAX1, CAX3, CAX4, CBSX5, CCB3, CCH, CCR2, CCT, CCX4, cdc2cAt, CDKD1;1, CDKD1;3, CDL1, CDPK6, CDS1, CDS5,
CDT1, CEP3, CER7, CERK1, CF9, CFM3B, CHAT, CHR18, CHR23, CHR24, CHX15, CHX19, CHX23, CHX24, CHX26, CHX27, CID10, CID4, CINV1, CIPK13, CIPK9, CK1, CKX3, CKX5, CLE2,
CLE26, CLE27, CLE40, CLE42, CLE45, CLE5, CLE6, CLE9, CLP2, CLV1, CLV3, CM3, CML38, CML42, CMT2, CNGC12, CNGC15, CNGC17, CNGC18, CNX1, CNX2, CNX5, COG0212, COI1, COPT1,
COPT2, COPT3, COPT6, COR413IM1, COR47, COX15, CPI1, CPK13, CPK18, CPK19, CPK6, CPK7, CPL1, CPL3, CPN10, CPSRP54, CPT, cPT5, cPT6, cPT8, cPT9, CRA1, CRF2, CRF3, CRF4,
CRF6, CRH1, CRK, CRK14, CRK2, CRK27, CRK29, CRK32, CRK33, CRK36, CRK37, CRK38, CRLK1, CRR21, CRR22, CRR4, CRR7, CSLA10, CSLB06, CSLD4, CSTF77, CSY1, CTF18, CTR1, CWINV2,
CYCB3;1, CYCD1;1, CYCD3;2, CYCD5;1, CYCH;1, CYCJ18, CYCP1;1, CYCP2;1, CYCP3;2, CYCT1;3, CYCT1;4, CYP704A2, CYP705A12, CYP705A19, CYP705A24, CYP705A4, CYP706A1, CYP706A2, CYP706A5, CYP706A6, CYP706A7, CYP707A2, CYP708A1, CYP709B3, CYP714A1,
CYP716A1, CYP71A26, CYP71A28, CYP71B17, CYP71B20, CYP71B21, CYP71B29, CYP71B36, CYP71B4, CYP735A2, CYP76C2, CYP77A6, CYP77A9, CYP78A10, CYP78A5, CYP78A7, CYP78A8, CYP79A3P, CYP79B3, CYP79C1, CYP81D5, CYP81D6, CYP81G1, CYP82G1, CYP84A4,
CYP89A5, CYP90D1, CYP94C1, CYP96A9, CYSB, CYSD2, D-CDES, DABB1, DAD1, DAR3, DAR5, DAR6, DAU1, DCL1, DCL2, DDI1, DDL, DEG14, DET2, DFL2, DHNAT1, DIC3, DIN4, DiT2.2, DLAH,
DMP2, DMS11, DND1, DNF, DOF2, DOF4.4, DOF6, DOR, DOT1, DOT2, DOT3, DPA, DPA4, DPMS3, DR4, DRB4, DREB19, DREB26, DRH1, DRM3, DRS1, DRT112, DSPTP1, DTA4, DUO1,
DWF4, DXPS1, E1 ALPHA, E2F3, EB1a, EB1C, EBF1, EBS, EBS1, EBS3, ECA2, ECA4, ECS1, EDA1, EDA10, EDA3, EEL, EER4, EID1, EIF2 ALPHA, EIF3B-2, EIF3G2, EIF4A1, EIF4E, eIF6A,
ELF5A-1, ELI3-2, emb1187, EMB1241, emb1381, emb1427, emb1441, EMB1674, EMB175, emb1967, EMB2369, emb2394, emb2410, EMB2421, EMB2423, EMB2453, emb2458, EMB2654, emb2726, EMB2743, EMB2766, EMB2786, EMB2795, EMB3012, EMB3101,
EMB3103, EMB3113, EMB3127, EMB3137, EMB3142, EMB3143, EMB506, EMB975, EMF1, EML4, EMS1, ENGase85B, ENOC, ENODL14, ENODL15, ENODL22, ENODL4, ENP, EOL1, EPR1, ERD1, ERD10, ERD14, ERD15, ERD9,
ERF110, ERF2, ERF38, ERF4, ERF53, ERF6, ERF71, ERL1, ESP, ETC1, ETP1, EXL4, EXO70E2, EXO70F1, EXO70H3, EXO70H7, EXPA10, EXPA12, EXPA20, EXPA6, EXPA7, EXPA9, EXT3, EYA, FAAH,
FAC19, FAD2, FAD5, FAR1, FAR5, FAR8, FBA1, FBD1, FBH3, FBH4, FBL17, FBP, FBS3, FCLY, FD3, FDH, FEI2, FER1, FES1, FH3, FIP1[V], FIP2, FIP37, FKBP15-1, FLA12,
FLA15, FLR1, FLU, FOLT1, FPS1, FPS2, FQR1, FRB1, FRI, FRO2, FRO5, FRS1, FRS10, FRS3, FRU, FSD1, FTM1, FTRA1, FTSH6, ftsh7, FTSZ2-1, FTSZ2-2, FUC1, FUT10, FUT11,
FUT2, FUT3, FYPP1, FZF, FZR2, G-TMT, G2484-1, G3Pp1, G6PD6, GA1, GA20OX3, GA2OX7, GA2OX8, GA3OX3, GAD, GAD5, GAE2, GAE3, GAE5, GAF1, GalAK, GAMMA-ADAPTIN 1, GAPC2, GATA17, GATA2,
GATA26, GATA27, GATA29, GATL10, GAUT14, GAUT2, GBF3, GBF6, GCP2, GCR1, GCS1, GDAP1, GDH1, GDPD2, GDU1, GEA6, GEM, GER2, GFAT, GG1, GGPS3, GGPS6, GGT4, GH3.3, GH3.9,
GH9A1, GH9A3, GH9B1, GH9B11, GH9B12, GH9B13, GH9B14, GH9B16, GH9B5, GH9B7, GH9B9, GID1C, GIL1, GILP, GIP1, GIS, GK-1, GLA1, GLB1, GLC, GLDP2, GLIP3, GLK2, GLR2.3, GLR2.4,
GLR2.8, GLR2.9, GLR3.4, GLR3.5, GLTP1, GLTP2, GLTP3, GLU2, GLX2-4, GLX2-5, GLYI8, GLYR1, GMD1, GolS1, GONST4, GORK, GOS12, GPAT1, GPAT2, GPAT3, GPAT7, GPCR, GPP1, GPT1, GPT2,
GPX1, GPX7, GPX8, GR, GR-RBP2, GRF1, GRF11, GRF2, GRF3, GRF8, GRF9, GRP16, GRP5, GrxC5, GRXS13, GSO1, GSR2, GSTF2, GSTF6, GSTF9, GSTL2, GSTT2, GSTT3, GSTU14, GSTU16,
GSTU20, GSTU22, GSTU26, GSTU3, GSTU5, GSTU6, GTE2, GTG2, GulLO1, GulLO3, GulLO4, GulLO6, GYRA, H2AXA, HA11, HA4, HA7, HAB1, HAC1, HAF01, HAF2, HAM1, HAM2, HAM3, HAT2,
HAT3, HAT3.1, HAT9, HB-1, HB-2, HB-3, HB-7, HB-8, HB17, HB2, HB22, HB24, HB33, HB4, HB40, HCC1, HCC2, HCD1, HCEF1, HCF107, HCT, HDA3, HDA9, HDG11, HDG3,
HDG4, HDK, HDS, HEB1, HEMC, HEME2, HEN4, HESO1, HEXO2, HHP2, HHP4, HIT1, HIT3, HK1, HK5, HKL3, HLECRK, HLS1, HMG, HMG1, HMGB3, Hop2, HOS15, HOS3-1, HOT5,
HPL1, HPR, HPY2, HR3, HR4, HSF1, HSF3, HSFA1D, HSFA1E, HSFA7A, HSFB3, HSK, HSL1, HSP1, HSP17.6II, HSP21, HSP60-3A, HSP91, HTA8, HUA2, HUB2, HVA22K, HVT1, HYD1, HYH,
IAA10, IAA13, IAA15, IAA2, IAA34, ICR1, IDH-V, IDH-VI, IDH1, IDL2, IDL5, ILA, ILL2, ILR1, IMD3, IMPA-7, INDH, IPP2, IPT1, IPT3, IPT7, IPT8, IQD11, IQD13, IQD24,
iqd33, IRX12, IRX15-L, ISA1, IYO, J2, J8, JAL23, JAZ3, JAZ4, JMJ18, JR1, KAB1, KASI, KAT3, KCO3, KCR2, KCS10, KCS19, KCS2, KCS20, KCS6, KCS8, KEA2, KEA6,
KIN1, KIN2, KINESIN-13A, KLCR1, KMS1, KNAT1, KNAT4, KPHMT1, KUP10, KUP11, La1, LAC10, LAC16, LACS1, LACS8, LAF3, LAG1, LAG13, LAP2, LAP6, LARP6c, LAX2, LBD14, LBD15, LBD18,
LBD2, LBD25, LBD31, LBD33, LBD39, LCBK1, LCD1, LCR12, LCR19, LCR22, LCR26, LCR29, LCR33, LCR4, LCR51, LCR67, LCR75, LCV1, LEA, LEA14, LEA3, LECRKA4.1, LECRKA4.3, LEJ1, LEW3,
LFY, LGO, LGT5, LHCA3, LHCB2.3, LHCB4.2, LHCB6, LHY, LIG6, LKP2, LNG1, LNO1, LOG4, LOG5, LOJ, LON4, LOV1, LOX5, LOX6, LPP2, LPP4, LPPepsilon1, LpxK, LRR XI-23, LSD1,
LSF2, LSH8, LSMT-L, LTP2, LTPG2, LUL2, LUP1, LUP2, LURE1.2, MAC3A, MAC5C, MAF4, MAKR1, MAKR2, MAN1, MAN2, MAN7, MAP1C, MAP1D, MAP65-8, MAPKKK13, MAPKKK19, MAPKKK21, MAPKKK5, MAX2,
MBD1, MBD3, MBD9, MBP2, MC4, MC6, MC8, MCA2, MCC1, MCT1, MCT2, MDH, MDHAR, MEB1, MEE23, MEE27, MEE29, MEE3, MEE31, MEE39, MEE44, MEE51, MEE60, MEF19, MEF20,
MEF8S, MEMB11, MES1, MES18, MES19, MES6, Mfl1, MGE1, MGH3, MGT5, MIM, MIPS3, MIR156d, MIR157c, MIR157d, MIR159a, MIR159c, MIR162a, MIR162b, MIR163, MIR166d, MIR167b, MIR169c, MIR169d, MIR169g,
MIR169h, MIR169n, MIR172c, MIR2111a, MIR319b, MIR319c, MIR391, MIR395a, MIR397a, MIR397b, MIR398b, MIR398c, MIR408, MIR447a, MIR447c, MIR827, MIR849, MIR850, MIR857, MIR858a, MIR860, MIR862, MIR864, MIR867, MIRO2,
MIZ1, MKK10, MKK7, MKK8, MLO11, MLO9, MLP168, mMDH1, MMZ2, MNP, MNS3, MOM, MOR1, MOS1, MOS11, MOS14, MOT1, MP, MPK10, MPK12, MPK18, MPK19, MPK2, MPK3, MPK6,
MPK7, MPPalpha, MRPL11, MSH3, MSI3, MSL10, MSL3, MSL5, MSR2, MSRB7, MSRB8, MTHFR2, MTM1, MTM2, MTO1, MVD1, MYB117, MYB120, MYB121, MYB15, MYB17, MYB2, MYB22, MYB28, MYB3,
MYB48, MYB50, MYB53, MYB56, MYB65, MYB70, MYB72, MYB78, MYB79, MYB80, MYB85, MYB86, MYB96, MYBC1, MYBL2, MYC2, MYC3, NAC007, NAC012, NAC014, NAC015, NAC023, NAC038, NAC052, NAC060,
NAC061, NAC074, NAC090, NAC095, NAC103, NADK1, NADK3, NADP-ME1, NADP-ME4, NAGK, NAI2, NAM, NAMT1, NAP1;1, NAP1;4, NAR1, NAS3, NAT7, NBS1, NCED3, NdhM, NdhN, NDR1, NDT1, NDT2,
NEDD1, NEK4, NEK5, NF-YA10, NF-YA2, NF-YA9, NF-YB12, NF-YB13, NF-YB4, NF-YB6, NF-YC11, NF-YC5, NF-YC6, NFD2, NFD3, NFD6, NFU1, NHX1, NHX4, NHX6, NHX8, NIC2, NINJA, NIT1, NIT3,
nMAT1, NOP10, NP2, NPC1, NPC4, NPGR2, NPL41, NPQ4, NPSN11, NRAMP6, NRPB1, NRPB10, NRPB7, NRPB8B, NRPB9B, NRT1.7, NRT2.3, NRT2.6, NRT2.7, NS1, NSP5, NTMC2T2.1, NTMC2T6.1, NTT, NUDT16,
NUDT2, NUDT22, NUDT3, NUDT8, NUDT9, NUDX15, NUDX26, NUFIP, NUP1, OBP4, OCT1, OFP1, OFP10, OFP12, OFP14, OFP16, OFP9, OLEO4, OMT1, OPS, OPT6, ORC6, ORP4A, OSB4, OSH1,
OSM34, OTP43, OTP70, OTP81, OXA1L, OXS2, P1R1, P1R3, p24beta2, P4H13, PA200, PAA2, PAB6, PAD1, PAE1, PAE2, PAF2, PAL1, PAM68, PAP10, PAP23, PAR1, PARP1, PARVUS, PAS1,
PAS2, PBC2, PBRP, PBS2, PBS3, PC1, PCB2, PCK2, PCN, PDCB1, PDE135, PDE247, PDE312, PDE345, PDF1.2b, PDIL1-4, PDK1, PDS1, PEN1, PEPKR1, PERK3, PEX11A, PEX11C, PEX14, PEX19-2,
PEX7, PFD5, PFK3, PFK5, PFL, PFS2, PFT1, PGGT-I, PGL5, PGLP2, PGM2, PGP10, PGPS2, PGSIP1, PGSIP6, PGSIP7, PHB, PHE1, PHI-1, PHOS34, PHOT2, Phox4, PHP, PHS1, PHT1;3,
PHT3;3, PHYB, PHYC, PI, PI-4KBETA1, PI4K GAMMA 4, PID, PID2, PIF3, PIF4, PIL2, PIL5, PIN7, PIP1A, PIP2;8, PIP3, PIR121, PIRL1, PIRL5, PIRL6, PIRL8, PIS1, PKS4, PLA-I{gamma}1, PLC9,
PLDALPHA1, PLDP2, PLIM2b, PLL4, PLP3b, PLP4, PLP9, PLT2, PMAT1, PMDH1, PME3, PME31, PME5, PMP, PNG1, PnsB4, POB1, POK, POL, POLA2, Pol{lambda}, POR C, PP2-A13, PP2-A2, PP2-A3,
PP2-A7, PP2-B11, PP2CA, PPa6, PPC2, pPLAIIIbeta, PPME1, PPOX, PR-1-LIKE, PR4, PR5K, PRA1.B2, PRA1.B3, PRA1.E, PRAF1, PRF4, PRHA, PRK4, PRK5, PRORP2, PRP39, PRPL35, PRS, PRSL1, PRXCA,
PSAD-2, PSAH2, PSAO, PSB29, PSBO2, PSBW, PSP, PSY1, PSY1R, PTAC12, PTF1, PTR3, PUB23, PUB29, PUB39, PUB45, PUM11, PUM12, PUM17, PUM22, PUM9, PUP15, PUP17, PUP19, PUP2,
PUP5, PUP9, PUR7, PUT1, PUT2, PUT4, PUT5, PUX4, PWD, PWP2, PXY, PYE, PYL10, PYL11, PYL3, PYL7, PYR1, PYRB, QKY, QRT2, QUL2, QWRF8, RAB18, RAB7A, RABA1d,
RABA1g, RABA2c, RABA4D, RABG3E, RABH1a, RABH1e, RAC3, RAD4, RAD51C, RAD9, RALF23, RALFL16, RALFL19, RALFL2, RALFL21, RALFL28, RAN1, RAN3, RAP2.1, RAPTOR1, RAPTOR2, RARE1, RAV2, RbcX1, RBE,
RBL10, RBL2, RBP47C, RBP47C', RCAR1, RCAR3, RCK, RD19, RD20, RD26, RDH2, RFO1, RGA1, RGE1, RGF3, RGP2, RGTA2, RGXT3, RH39, RHA1A, RHD2, RHL41, RHS12, RHS8, RIN4,
RING1A, RIP4, RKD1, RKD2, RKD3, RL3, RLF, RLK902, RLM1, RLP12, RLP13, RLP21, RLP22, RLP3, RLP32, RLP36, RLP41, RLP43, RLP48, RLP56, RLP57, ROP9, ROPGEF1, ROPGEF10, ROPGEF14,
ROPGEF3, ROPGEF8, ROPGEF9, ROS3, ROS4, ROXY1, RP1, RPA, RPA32B, RPA70D, RPF3, RPK1, RPL10B, RPL9, RPN10, RPN12b, RPP4, RPS1, RPS10, RPS11-BETA, RPS19, RPS2, RPS4, RPS5, RPT2,
RPT2a, RPT2b, RPT4A, RPT6A, RR16, RR2, RRF, RRP4, RRP41, RRS1, RS31, RS40, RSH2, RSH4, RSL1, RSR4, RST1, RSW3, RSY3, RTFL11, RTFL15, RTFL16, RTFL7, RUG2, RUS5,
RUS6, RWA1, RWA4, RXF26, SAC9, SAD1, SAG12, SAG18, SAG29, SAHH2, SAMC1, SAP18, SAUR27, SAUR28, SAUR36, SBE2.2, SBP1, SBT4.12, SBT4.13, SCAB1, SCAMP2, SCE1, SCI1, SCL14, SCL33,
scpl16, SCPL19, scpl25, scpl31, scpl35, SCPL43, scpl46, SCPL51, SCR, SCRL15, SCRL26, SDC, SDD1, SDG11, SDG14, SDG16, SDG25, SDG29, SDG4, SDH3-1, SDHAF2, SDN1, SDR2, SDS, SEC5A,
SEC61 BETA, SECE1, SEN1, SEP1, SEP3, SERAT1;1, SETH2, SFP1, SFR2, SGP2, SHA, SHA1, SHM1, SHM4, SHN1, SHN2, SHN3, SHV3, SHY2, SIB1, SIC, SIEL, SIG4, SIP4, SIRB,
SK 11, SK15, SK7, SKdZeta, SKIP16, SKIP6, SKL2, SKP2B, SKS1, sks12, sks14, sks16, SKS2, sks5, SKS6, SLAH1, SLAH2, SLAH3, SLD5, SLK2, SLOMO, SLY1, SMC6A, SMO1-1, SMO2-2,
SMT3, SMZ, SNAP30, SNF7.2, SNZ, SOM, SOS4, SOT12, SOT18, SP1L5, SPA4, SPC98, SPDS2, SPHK1, SPL1, SPL10, SPL11, SPL15, SPL5, SPL9, SPPA, SPPL1, SPPL4, SPPL5, SPX1,
SQS1, SR1, SR45a, SRF8, SRS2, SS2, SS3, SSI2, SSL4, ST4B, STE1, STL2P, STM, STN7, STOMAGEN, STP6, STR18, STS, STY2, STZ, SUC6, SUC9, SUMO2, SUMO5, SUP,
SUS6, SUT4, SUVH1, SUVR4, SVR1, SVR7, SWAP70, SWC2, SWEET10, SWEET14, SWEET2, SWI2, SWI3A, SWP, SYN1, SYN2, SYP121, SYP72, SYTB, SYTC, SYTD, TAAC, TADA, TAF11b, TAF15b,
TAF4, TAF4B, TAF6B, TAF7, TAR2, TAS1A, TAT3, TBL16, TBL20, TBL22, TBL23, TBL27, TBL32, TBL36, TBL37, TBL39, TCH3, TCP1, TCP12, TCP14, TCP24, TCP5, TCP9, TDX, TED4,
TED6, TEJ, TEL1, TEM1, TES, TET15, TET16, TET3, TET7, TET9, TGA7, TGH, TH9, THA1, THFS, THIC, THO5, THO7, Tic20-II, TIC55-II, TIM23-3, TIM8, TINY2, TIP, TIP2;2,
TIP4;1, TK1b, TKL, TLL1, TLP4, TLP7, TMAC2, TMN6, TMO6, TMT2, tny, TOC132, TOC33, TOC75-I, TOM20-1, TOM20-2, TOM40, TOM7-2, TOP1BETA, TOR1, TPD1, TPK4, TPP2, TPR14, TPR2,
TPR5, TPR9, TPS04, TPS11, TPS7, TPS8, TRM13, TRM19, TRM26, TRM8, TRX z, TRXF1, TSA1, TSB2, TSC10B, TSD2, TSF, TT10, TT12, TT2, TT8, TTA1, TTL1, TTL3, TTN10,
TTR1, TUA4, TUB3, TUB4, TUB6, TUB8, TWD1, TXR1, TY1, ty2, TZP, U3D, U60.2F, UAP56a, UBA 2, UBC16, UBC18, UBC22, UBC28, UBC35, UBC37, UBL5, UBP13, UBP14, UBP15,
UBP1A, UBP27, UCP3, UGT71B1, UGT71C2, UGT71C4, UGT71C5, UGT73B3, UGT73C2, UGT74F2, UGT76C2, UGT78D1, UGT78D2, UGT78D3, UGT80B1, UGT84A1, UGT85A3, ULP1D, ULT1, UMAMIT15, UMAMIT19, UMAMIT21, UMAMIT32, UMAMIT37, UMAMIT4,
UMAMIT40, UMAMIT45, UMAMIT47, UNE11, UNE12, UNE2, UNE7, UPF3, URE, URO, UTR1, UVI4, UVR3, VAB1, VAG2, VAL3, VAMP725, VAP27-1, VAT1, VEL2, VHA-A3, VHP2;2, VIM1, VIM2, VIN3,
VIP1, VLN5, VND1, VND7, VPS20.1, VPS24.1, VPS37-1, VPS9B, VSP1, VSP2, VTE5, VTI13, WAG1, WAG2, WAKL2, WIH1, WIH2, WIP1, WIP2, WIP4, WIP5, WLIM1, WNK10, WNK2, WNK3,
WOX1, WOX2, WRKY12, WRKY22, WRKY24, WRKY31, WRKY4, WRKY41, WRKY42, WRKY43, WRKY56, WRKY58, WRKY6, WRKY62, WRKY67, WRKY71, WRKY72, WRNEXO, XBAT31, XBCP3, XERICO, XI-I, XK-1, XPL1, XRN3,
XT1, XTH10, XTH14, XTH2, XTH25, XTH31, XTH7, XTH9, XXT5, XYP2, Y14, YAB3, YAK1, YKT61, YLS2, YSL2, YSL3, YSL4, YUC10, YUC11, YUC4, YUC8, YUC9, ZAC, ZAT,
ZAT7, ZFHD1, ZFN2, ZFP11, ZFP3, ZIF1, ZIP10, ZIP11, ZIP2, ZIP4, ZIP5, ZIP6, ZIP7, ZPR1, ZW18, ZW2

Regulon: SPL15 binding targets
Family: SBP
Product: squamosa promoter binding protein-like 15
GEO sample: GSM1925632
